Organism: Rattus norvegicus
Source: SMPDB, Enrichment Map gene sets
Note: members projected from human orthologs

Genes (13):
Aldoa Fbp1 G6pd Gpi Pfkl Pgls Pgm1 Prps1l1 Rbks Rpe Rpia Taldo1 Tkt

Pathway: Pentose Phosphate Pathway
Identifier: SMP0000031
